GO term: ribosomal small subunit assembly
Species: Candida tropicalis MYA-3404
Database: Gene Ontology annotations
Description: The aggregation, arrangement and bonding together of constituent RNAs and proteins to form the small ribosomal subunit.
Identifier: GO:0000028
Parent terms: is a protein-RNA complex assembly; part of ribosome assembly; part of ribosomal small subunit biogenesis
Aspect: biological process
Evidence codes: IEA electronic annotation

Genes annotated directly (1):
- WAL1 (actin-binding protein): acts upstream of or within, IEA
